# LINC02650

Organism: Homo sapiens
Source: Enrichr library lncHUB lncRNA Co-Expression
Set type: genes whose expression correlates most with the named gene across public RNA-seq samples
Resource: https://amp.pharm.mssm.edu/lnchub/

Genes (100):
GARIN3 ANKRD7 C16orf78 TEX51 CETN1 ADGRG3 HPD PRR30 TNP2 FAM236C PPP3R2 TAS2R39 POM121L12 TMPRSS12 ODF1 CCR8 OR51V1 UBQLN3 SPEM1 DEFA4 P3R3URF C10orf53 CYLC2 OR5H6 PHF7
ZCCHC13 SCP2D1 OR6Q1 C10orf62 SPATA3 MPHOSPH6 TSACC KIF2B ITPRID1 LELP1 ZGLP1 CIMIP4 TPD52L3 SSMEM1 SLC36A3 SUN5 ACTL9 TSSK1B OR52A1 C16orf82 FSCB BOD1L2 TMCO5A ACTRT2 C10orf120
ACTL7B FAM24A SEPTIN12 ZIM3 BPIFA3 ZPBP IRGC SLC15A5 PRKACG KRTAP6-3 CTH IQCF3 CCDC83 PGK2 TEX38 OR4D11 ACTL7A PRM2 IQCF2 OR5V1 CLRN2 ZNRF4 PCTP HMGB4 CCT8L2
CMTM2 SYTL2 ABCC11 CCDC70 H1-7 GK2 C20orf173 TMEM210 ADAM30 PDHA2 CCDC42 TEX44 C9orf57 REELD1 OR8H2 ABCC12 MOS MRPL57 MYLK4 SMIM23 OR52B2 ACSBG2 SUPT4H1 PRM1 ALG10B
